negative regulation of reactive oxygen species biosynthetic process
Arabidopsis thaliana, Gene Ontology annotations

Any process that stops, prevents or reduces the frequency, rate or extent of reactive oxygen species biosynthetic process.

Identifier: GO:1903427
Synonyms: down regulation of reactive oxygen species anabolism; down regulation of reactive oxygen species biosynthesis; down regulation of reactive oxygen species biosynthetic process; down regulation of reactive oxygen species formation; down regulation of reactive oxygen species synthesis; down-regulation of reactive oxygen species anabolism
Parent terms: is a negative regulation of biosynthetic process; is a regulation of reactive oxygen species biosynthetic process; is a negative regulation of reactive oxygen species metabolic process
Regulates: negatively regulates reactive oxygen species biosynthetic process
Child terms with annotated genes: negative regulation of hydrogen peroxide biosynthetic process (1)
Aspect: biological process
Evidence codes: IBA biological aspect of ancestor; IGI genetic interaction; IMP mutant phenotype

Genes annotated directly (3):
- AT3G02860 (zinc ion binding protein): acts upstream of or within, IMP PMID:26583028
- AT4G02820 (Pentatricopeptide repeat (PPR) superfamily protein): involved in, IMP PMID:35262740; IBA
- LLG2 (LORELEI-LIKE-GPI ANCHORED PROTEIN 2): acts upstream of or within, IGI with LLG3 PMID:31541739

Further genes annotated to more specific terms (1):
- AT1G54410 (dehydrin family protein)
